Organism: Canis lupus familiaris
Source: Gene Ontology annotations
Aspect: molecular function
Evidence codes: TAS traceable author statement

Genes annotated directly (1):
- SEC61B (SEC61 translocon subunit beta): enables, TAS PMID:8107851

GO term: protein-transporting ATPase activity
Primary active carrier-mediated transport of a protein across a membrane, driven by the hydrolysis of the diphosphate bond of inorganic pyrophosphate, ATP, or another nucleoside triphosphate. The transport protein may or may not be transiently phosphorylated, but the substrate is not phosphorylated.
Identifier: GO:0015450
Synonyms: protein translocase activity
Parent terms: is a transmembrane protein transporter activity; is a ATPase-coupled transmembrane transporter activity
